Organism: Rattus norvegicus
Source: Gene Ontology annotations
Aspect: biological process
Evidence codes: ISO sequence orthology

Genes annotated directly (1):
- Pax7 (paired box 7): acts upstream of or within, ISO

GO term: skeletal muscle satellite cell commitment
The process in which the developmental fate of a cell becomes restricted such that it will develop into a satellite cell.
Identifier: GO:0014813
Parent terms: is a cell fate commitment; part of skeletal muscle satellite cell differentiation
